microRNA set: C16orf46
Species: Homo sapiens
Database: miEAA, miRTarBase mature

microRNAs (2):
hsa-miR-335-5p, hsa-miR-192-5p
